Organism: Homo sapiens
Source: Human Phenotype Ontology gene annotations

Genes with this phenotype in their diseases (1):
- FREM1 (FRAS1 related extracellular matrix 1): BNAR syndrome (ORPHA:217266, very frequent)

Further genes annotated to more specific terms (99):
- IFT27 (intraflagellar transport 27)
- DLEC1 (DLEC1 cilia and flagella associated protein)
- CCDC28B (coiled-coil domain containing 28B)
- CKAP2L (cytoskeleton associated protein 2L)
- CIBAR1 (CBY1 interacting BAR domain containing 1)
- DYNC2I1 (dynein 2 intermediate chain 1)
- TCTN1 (tectonic family member 1)
- TCTN3 (tectonic family member 3)
- HOXD13 (homeobox D13)
- HEPHL1 (hephaestin like 1)
- SC5D (sterol-C5-desaturase)
- FRA10AC1 (FRA10A associated CGG repeat 1)
- ZNF141 (zinc finger protein 141)
- WWOX (WW domain containing oxidoreductase)
- TXNDC15 (thioredoxin domain containing 15)
- DHCR7 (7-dehydrocholesterol reductase)
- RAB3GAP2 (RAB3 GTPase activating non-catalytic protein subunit 2)
- TMEM237 (transmembrane protein 237)
- DYNLT2B (dynein light chain Tctex-type 2B)
- INPP5E (inositol polyphosphate-5-phosphatase E)
- MAX (MYC associated transcriptional regulator X)
- TMEM107 (transmembrane protein 107)
- BBS12 (Bardet-Biedl syndrome 12)
- FAAP100 (FA core complex associated protein 100)
- RPGRIP1 (RPGR interacting protein 1)
- BBS2 (Bardet-Biedl syndrome 2)
- PRKACB (protein kinase cAMP-activated catalytic subunit beta)
- TCTN2 (tectonic family member 2)
- PLAA (phospholipase A2 activating protein)
- PPP1R15B (protein phosphatase 1 regulatory subunit 15B)
- LZTFL1 (leucine zipper transcription factor like 1)
- IFT140 (intraflagellar transport 140)
- ALG3 (ALG3 alpha-1,3- mannosyltransferase)
- NOG (noggin)
- PIGH (phosphatidylinositol glycan anchor biosynthesis class H)
- KCNN3 (potassium calcium-activated channel subfamily N member 3)
- GeneID:105804841
- NPHP3 (nephrocystin 3)
- TMEM231 (transmembrane protein 231)
- SALL1 (spalt like transcription factor 1)
- CC2D2A (coiled-coil and C2 domain containing 2A)
- DYNC2LI1 (dynein cytoplasmic 2 light intermediate chain 1)
- BBS1 (Bardet-Biedl syndrome 1)
- SCNM1 (sodium channel modifier 1)
- LBR (lamin B receptor)
- FAM177A1 (family with sequence similarity 177 member A1)
- SMOC1 (SPARC related modular calcium binding 1)
- CSPP1 (centrosome and spindle pole associated protein 1)
- EXTL3 (exostosin like glycosyltransferase 3)
- IFT80 (intraflagellar transport 80)
- SMO (smoothened, frizzled class receptor)
- B9D1 (B9 domain containing 1)
- KIAA0825 (KIAA0825)
- KDM2B (lysine demethylase 2B)
- ARL6 (ARF like GTPase 6)
- TGFBR2 (transforming growth factor beta receptor 2)
- IFT74 (intraflagellar transport 74)
- KCNJ2 (potassium inwardly rectifying channel subfamily J member 2)
- MAP3K20 (mitogen-activated protein kinase kinase kinase 20)
- GLI2 (GLI family zinc finger 2)
- B9D2 (B9 domain containing 2)
- BMP4 (bone morphogenetic protein 4)
- SMARCA4 (SWI/SNF related BAF chromatin remodeling complex subunit ATPase 4)
- DDX59 (DEAD-box helicase 59)
- NEK1 (NIMA related kinase 1)
- RNF6 (ring finger protein 6)
- MKS1 (MKS transition zone complex subunit 1)
- KIAA0753 (KIAA0753)
- RPL17 (ribosomal protein L17)
- KCNJ5 (potassium inwardly rectifying channel subfamily J member 5)
- EVC (EvC ciliary complex subunit 1)
- RAB34 (RAB34, member RAS oncogene family)
- WDR19 (WD repeat domain 19)
- RPGRIP1L (RPGRIP1 like)
- IQCE (IQ motif containing E)
- CEP120 (centrosomal protein 120)
- DYNC2I2 (dynein 2 intermediate chain 2)
- HOXA13 (homeobox A13)
- ARID1B (AT-rich interaction domain 1B)
- CHSY1 (chondroitin sulfate synthase 1)
- OTUD5 (OTU deubiquitinase 5)
- PDE6D (phosphodiesterase 6D)
- OFD1 (OFD1 centriole and centriolar satellite protein)
- CEP290 (centrosomal protein 290)
- ERBB2 (erb-b2 receptor tyrosine kinase 2)
- MKKS (MKKS centrosomal shuttling protein)
- SUFU (SUFU negative regulator of hedgehog signaling)
- TTC21B (tetratricopeptide repeat domain 21B)
- TMEM216 (transmembrane protein 216)
- BBS9 (Bardet-Biedl syndrome 9)
- KIF7 (kinesin family member 7)
- TMEM67 (transmembrane protein 67)
- DYNC2H1 (dynein cytoplasmic 2 heavy chain 1)
- C2CD3 (C2 domain containing 3 centriole elongation regulator)
- TRMT10A (tRNA methyltransferase 10A)
- GLI3 (GLI family zinc finger 3)
- EVC2 (EvC ciliary complex subunit 2)
- IFT172 (intraflagellar transport 172)
- CD96 (CD96 molecule)

Phenotype: Abnormal fifth toe morphology
An anomaly of the little toe.
Identifier: HP:0010322
Synonyms: Abnormal 5th toe morphology; Abnormality of the 5th toe; Abnormality of the little toe; Abnormality of the pinkie toe; Abnormality of the pinky toe
Parent terms: is a Abnormal toe morphology
Child terms with annotated genes: Postaxial foot polydactyly (73); Abnormality of the phalanges of the 5th toe (5); Aplasia/Hypoplasia of the 5th toe (4); Deviation of the 5th toe (21)
